Organism: Homo sapiens
Source: Enrichr library DSigDB
Set type: genes related to a drug: targets, kinase assay hits, perturbation signatures and literature links
Resource: http://tanlab.ucdenver.edu/DSigDB/DSigDBv1.0/

Genes (43):
- AKT1 (AKT serine/threonine kinase 1)
- ALPG (alkaline phosphatase, germ cell)
- APOBEC3G (apolipoprotein B mRNA editing enzyme catalytic subunit 3G)
- BAZ2B (bromodomain adjacent to zinc finger domain 2B)
- CBFB (core-binding factor subunit beta)
- CBX1 (chromobox 1)
- CCND1 (cyclin D1)
- COMT (catechol-O-methyltransferase)
- CYP1B1 (cytochrome P450 family 1 subfamily B member 1)
- DLD (dihydrolipoamide dehydrogenase)
- EIF4G1 (eukaryotic translation initiation factor 4 gamma 1)
- ESR1 (estrogen receptor 1)
- ESR2 (estrogen receptor 2)
- FOXO1 (forkhead box O1)
- GAA (alpha glucosidase)
- GAPDH (glyceraldehyde-3-phosphate dehydrogenase)
- GSTO1 (glutathione S-transferase omega 1)
- HIF1A (hypoxia inducible factor 1 subunit alpha)
- IGF1R (insulin like growth factor 1 receptor)
- KDM4A (lysine demethylase 4A)
- KDM4E (lysine demethylase 4E)
- LEP (leptin)
- MAPK1 (mitogen-activated protein kinase 1)
- MAPK3 (mitogen-activated protein kinase 3)
- MAPT (microtubule associated protein tau)
- MCL1 (MCL1 apoptosis regulator, BCL2 family member)
- MPI (mannose phosphate isomerase)
- MT-ATP6 (mitochondrially encoded ATP synthase 6)
- MT-CO3 (mitochondrially encoded cytochrome c oxidase III)
- MYC (MYC proto-oncogene, bHLH transcription factor)
- NFKB1 (nuclear factor kappa B subunit 1)
- PRMT1 (protein arginine methyltransferase 1)
- PTGER2 (prostaglandin E receptor 2)
- PTGS2 (prostaglandin-endoperoxide synthase 2)
- RELA (RELA proto-oncogene, NF-kB subunit)
- RUNX1 (RUNX family transcription factor 1)
- SENP8 (SUMO peptidase family member, NEDD8 specific)
- SHBG (sex hormone binding globulin)
- TDP1 (tyrosyl-DNA phosphodiesterase 1)
- TFF1 (trefoil factor 1)
- UGT2B15 (UDP glucuronosyltransferase family 2 member B15)
- VCP (valosin containing protein)
- VEGFA (vascular endothelial growth factor A)

Gene set: 1,3,5[10]-Estratriene-3,4,17 beta-triol CTD 00000733
